microRNA set: PRAMEF14
Species: Homo sapiens
Database: miEAA, miRTarBase mature

microRNAs (1):
- hsa-miR-335-5p
